Organism: Homo sapiens
Source: Enrichr library Rummagene signatures
Set type: gene sets mined from supplementary tables of open-access papers
Resource: https://rummagene.com/

Labelled up (918):
A2M, ABCA6, ABCA8, ABCA9, ABCB1, ABCC9, ABCG2, ABLIM3, ABTB1, ACKR3, ACSM5, ACTA2, ACTN1, ACVRL1, ADAM19, ADAM23, ADAMTS1, ADAMTS2, ADAMTS5, ADAMTS8, ADAMTS9, ADAMTSL1, ADAMTSL3, ADARB1, ADCY4,
ADCY5, ADCY9, ADCYAP1, ADD1, ADGRA2, ADGRB3, ADGRD1, ADGRF5, ADGRL4, ADH1A, ADH1B, ADH1C, ADPRH, ADRA1A, ADRA1D, AEBP1, AFAP1, AFAP1L1, AFAP1L2, AGPAT4, AJAP1, AKT3, ALDH1A2, ALPL, AMPH,
ANGPT1, ANGPT4, ANGPTL1, ANGPTL2, ANKRD65, ANO1, ANTXR2, ANXA6, AOAH, AOC3, AOX1, APBB1, APBB2, APLNR, APOLD1, ARAP3, ARHGAP10, ARHGAP15, ARHGAP20, ARHGAP23, ARHGAP24, ARHGAP25, ARHGAP31, ARHGAP6, ARHGEF15,
ARHGEF17, ARHGEF25, ARHGEF40, ARHGEF6, ARL15, ARSB, ASB2, ASPA, ATOH8, ATP1B2, ATP8B2, AVPR1A, AVPR2, AXL, B3GNT9, BACE1, BGN, BHLHE22, BMP4, BMPER, BMX, BNC2, BOC, BTNL9, C1QTNF2,
C1QTNF7, C7, CACNA1H, CADM3, CALCRL, CALHM2, CAMK1G, CAMK4, CARD6, CASP12, CASQ2, CASS4, CAV1, CBFA2T3, CBX7, CCDC69, CCDC8, CCDC80, CCDC85A, CCL2, CCM2L, CCND2, CCR7, CD1D, CD209,
CD248, CD28, CD300LB, CD300LG, CD33, CD36, CD40LG, CD5, CD79B, CDC42EP3, CDH11, CDH13, CDH5, CDH6, CDK15, CEP112, CFP, CH25H, CHST1, CHST15, CHST7, CILP, CLDN11, CLDN5, CLEC10A,
CLEC14A, CLEC1A, CLEC3B, CLEC4F, CLEC4G, CLEC9A, CLMP, CMA1, CMKLR1, CMTM5, CNN1, CNPY4, CNTN4, CNTNAP1, COL13A1, COL14A1, COL15A1, COL23A1, COL4A1, COL4A2, COL6A3, COL8A1, CORO2B, COX4I2, CPA3,
CPED1, CR1, CR1L, CRHBP, CRISPLD2, CRMP1, CRTC3, CSDC2, CSF1R, CSPG4, CSRP1, CTSG, CX3CL1, CX3CR1, CXCL12, CYB5R3, CYBB, CYBRD1, CYRIA, CYS1, CYSLTR1, CYTL1, CYYR1, DAAM2, DAB2,
DACT1, DACT3, DCLK2, DCN, DDR2, DENND2A, DENND5A, DES, DIO3, DKK2, DKK3, DLC1, DLL4, DNAJB5, DNASE1L3, DNM3, DOCK10, DOCK2, DOK6, DPYSL2, DPYSL3, DUSP1, DUSP6, DYNLT5, DYSF,
EBF1, EBF3, ECM2, ECSCR, EDIL3, EDNRA, EDNRB, EFNB1, EGFLAM, EGR2, EGR3, EHD3, EHD4, ELK3, ELMO1, ELN, EMCN, EML1, EMP1, ENPEP, ENPP2, ENTPD1, EOGT, EPAS1, EPB41L3,
EPHA3, ERG, ERVFRD-1, ESAM, ESR1, ETS1, EVI2A, EVI2B, EXOC3L2, F10, F13A1, F2R, F2RL2, FABP4, FAM107A, FAM110D, FAM124B, FAM131B, FAM13C, FAM228A, FAM43A, FAT4, FBLIM1, FBLN1, FBLN2,
FBLN5, FBN1, FBXL7, FCER1A, FCHSD2, FCMR, FCN1, FCN2, FERMT2, FEZ1, FGD5, FGF1, FGF10, FGF14, FGF18, FGF2, FGF7, FGL2, FGR, FHL1, FHL5, FIBIN, FILIP1, FKBP7, FLI1,
FLT1, FLT3, FLT4, FMNL3, FMO2, FNBP1, FOLR2, FOLR3, FOXF1, FOXF2, FOXI2, FRMD6, FRZB, FSTL1, FXYD1, FYN, GAB3, GALNT15, GAPT, GAS6, GAS7, GDF7, GEM, GFRA1, GFRA2,
GGT5, GHR, GIMAP4, GIMAP6, GIMAP7, GIMAP8, GIT2, GJA4, GJA5, GJC1, GJC2, GLI1, GLI2, GLI3, GLIPR1, GLIS1, GLT8D2, GMFG, GNA14, GNAI2, GNAO1, GNG11, GNG2, GP5, GPC6,
GPIHBP1, GPR146, GPR176, GPR20, GPR21, GPR34, GPR4, GPR65, GPR85, GPRASP1, GPX3, GRAP, GRAP2, GRAPL, GRIA1, GRIK3, GSN, GUCY1A2, GYPA, GYPB, GYPC, GYPE, HAAO, HAND2, HAS2,
HBEGF, HDC, HECW2, HEG1, HEPH, HHEX, HIC1, HIGD1B, HLA-DOA, HRC, HRH1, HRH2, HS3ST3B1, HSPA12B, HSPB2, HSPB6, HSPB7, HSPG2, HTR2A, HTR2B, HTR7, HTRA1, HVCN1, ICAM2, ID3,
IGF2, IGFBP4, IGFBP5, IGFBP6, IGFBP7, IKZF1, IL10RA, IL16, IL1R1, IL33, IL33R, IL34, IL3RA, IL7R, INMT, INPP5D, IQSEC1, IQSEC3, IRAG2, IRAK3, ISM1, ITGA1, ITGA10, ITGA4, ITGA5,
ITGA7, ITGA8, ITGAM, ITGB3, ITIH5, ITM2A, ITPKB, ITPRIP, JAK1, JAM2, JAM3, JAZF1, JDP2, JPH2, JPH4, KCNA3, KCNA5, KCNAB1, KCNC4, KCNE4, KCNJ2, KCNJ8, KCNMA1, KCNMB1, KCNN3,
KCNS2, KCTD10, KDR, KIAA1614, KIAA1755, KIF17, KIF26A, KL, KLF2, KLF9, KLHL33, KLHL4, KLRB1, L1TD1, LAMA2, LAMA4, LAMB2, LATS2, LAYN, LCN6, LDB2, LDB3, LDLRAD4, LEFTY2, LEPR,
LGI2, LGI4, LHFPL2, LHX6, LILRA1, LILRA2, LILRA3, LILRA4, LILRA6, LILRB1, LILRB2, LILRB5, LIMS2, LIX1L, LMCD1, LMO2, LMOD1, LPAR4, LPAR6, LRCH2, LRFN5, LRP1, LRRC17, LRRC32, LRRC4B,
LRRC4C, LRRC55, LRRC8C, LRRN3, LRRN4CL, LRRTM2, LSAMP, LTBP1, LTBP4, LXN, LYVE1, LZTS1, MAB21L1, MAF, MAMDC2, MAP1B, MAP3K12, MAP3K3, MARVELD1, MATN2, MCAM, MCC, MCTP1, MEF2A, MEF2C,
MEF2D, MEIS1, MEOX1, MEOX2, MFAP4, MFNG, MGARP, MGAT3, MGP, MMP14, MMP2, MMP28, MMRN1, MMRN2, MN1, MNDA, MOB3C, MOXD1, MPEG1, MPRIP, MRC2, MRGPRF, MS4A7, MSN, MYADM,
MYCT1, MYL3, MYL9, MYOC, MYOM1, MYOZ3, NALF1, NAP1L3, NDN, NDNF, NEGR1, NES, NEURL1B, NEXN, NFASC, NFATC1, NFATC4, NGFR, NHSL2, NID1, NID2, NKAPL, NLGN4X, NLGN4Y, NMUR1,
NOD1, NOG, NOSTRIN, NOTCH4, NOVA2, NPR1, NR2F1, NR2F2, NRIP2, NRROS, NRXN2, NTRK2, NTRK3, NXPH3, OGN, OLFML1, OLFML2A, OMD, P2RX1, P2RY12, P2RY13, P2RY14, PABPC5, PALD1, PALM2AKAP2,
PAMR1, PAPLN, PARM1, PCDH12, PCDH18, PCDHB15, PCDHB4, PDCD1LG2, PDE1B, PDE1C, PDE4B, PDE5A, PDE7B, PDGFB, PDGFD, PDGFRA, PDGFRB, PDLIM3, PDZRN4, PEAR1, PEG3, PGF, PGM5, PGR, PHKG1,
PHLDB1, PI16, PID1, PIK3CG, PIP4K2A, PKD2, PKIG, PKNOX2, PLAC9, PLAT, PLCL1, PLCL2, PLCXD3, PLEKHG1, PLEKHO2, PLK2, PLN, PLSCR4, PLVAP, PLXDC1, PLXNA2, PLXND1, PMP22, PODN, PODXL,
POPDC2, POU2F2, PPM1F, PPP1R12B, PPP1R16B, PRCD, PRDM1, PRELP, PREX2, PRG4, PRICKLE1, PRICKLE2, PRKCB, PRKG1, PRND, PRR29, PRR5L, PRRG3, PRRT1, PRRX1, PRSS35, PRX, PTCH2, PTGDS, PTGER3,
PTGIR, PTGIS, PTGS1, PTH1R, PTHLH, PTPN5, PTPRB, PTPRC, PTPRM, PURG, PYGM, PYHIN1, RAB31, RADIL, RAI2, RAMP2, RAMP3, RAPGEF1, RAPGEF4, RARA, RASA3, RASD2, RASGRP2, RASGRP3, RASGRP4,
RASIP1, RASL12, RASSF2, RASSF5, RBMS2, RBMS3, RBPMS, RCAN1, RCBTB2, RECK, RELL1, REM1, RERG, RERGL, RFTN1, RFTN2, RGL1, RGMA, RGS13, RGS18, RGS9, RHOB, RILPL2, RNASE1, RNF122,
ROBO1, ROBO2, ROBO4, RSPO1, RSPO3, RUNDC3B, RUNX1T1, RUSC2, S1PR1, S1PR3, SAMD14, SCARA3, SCARF1, SCN2B, SCN4B, SCN7A, SCRG1, SDC3, SEC14L1, SELE, SELP, SEMA3G, SEMA5A, SEMA6B, SEMA6D,
SERPING1, SFRP1, SFXN3, SGCA, SGCD, SGIP1, SH2B3, SH2D3C, SH3BP5, SH3PXD2A, SH3RF3, SHE, SHROOM4, SIGLEC6, SKI, SLC10A6, SLC12A4, SLC24A3, SLC24A4, SLC2A14, SLC2A3, SLC6A1, SLC8A1, SLC8A3, SLC9A9,
SLCO1C1, SLCO2A1, SLCO3A1, SLIT2, SLIT3, SMAD7, SMIM10L1, SMOC2, SMTN, SNAI2, SNCAIP, SNED1, SNX20, SOD3, SORBS3, SORCS2, SOX17, SOX18, SOX7, SPARC, SPARCL1, SPN, SPNS2, SPOCK2, SPRED1,
SPRY4, SRGN, SRL, SRPX, SSC5D, SSTR2, ST3GAL2, ST6GALNAC3, ST8SIA4, STAB1, STARD8, STAT4, STAT5B, STEAP4, STING1, STK32B, STOM, STX11, SULF1, SUSD2, SUSD6, SV2A, SWAP70, SYDE1, SYN3,
SYNE3, SYNM, SYNPO, SYNPO2, SYPL2, SYT11, SYT15, SYT15B, TACR1, TAGLN, TAL1, TAMALIN, TBX2, TBXA2R, TCF21, TCF4, TCF7L1, TCN2, TECPR2, TESPA1, TFPI, TGFB1I1, TGFB3, TGFBR2, THBD,
THBS1, THSD1, THSD7B, TIE1, TIMP2, TIMP3, TIMP4, TINAGL1, TIPE1, TIPE3, TLL1, TLR4, TM6SF1, TMEM109, TMEM119, TMEM132C, TMEM132E, TMEM200A, TMEM200C, TMEM204, TMEM233, TMEM47, TMEM71, TMEM88, TMOD2,
TMTC1, TNC, TNFSF8, TNN, TNS2, TPSAB1, TPSB2, TRANK1, TRIL, TRPC4, TSPAN18, TSPAN2, TTC28, TWIST2, UACA, UNC5B, UNC5C, USHBP1, VASH1, VCAM1, VCL, VEGFC, VIM, VIP, VSTM4,
VWF, WFDC1, WIPF1, WNT9B, WSCD1, WSCD2, XPNPEP2, XYLT1, ZBTB4, ZBTB46, ZCCHC24, ZEB1, ZFP36, ZFPM2, ZNF366, ZNF423, ZNF521, ZNF831

Gene list: PMC8021191-pone.0249558.s006.xlsx-Gene sets-TGFBR3 UP ENG UP
Study: PMC8021191
